# Tonsil-L2-Nksig CD8 T

Organism: Homo sapiens
Source: Enrichr library Azimuth 2023
Set type: marker genes of a cell type
Resource: https://azimuth.hubmapconsortium.org/

Genes (9):
ADGRG1, CCL5, CX3CR1, FGFBP2, GNLY, GZMA, GZMB, GZMH, S1PR5
